GO term: phagophore assembly site membrane
Species: Homo sapiens
Database: Gene Ontology annotations
Description: A cellular membrane associated with the phagophore assembly site.
Identifier: GO:0034045
Synonyms: PAS membrane
Parent terms: is a membrane; part of phagophore assembly site
Child terms with annotated genes: extrinsic component of phagophore assembly site membrane (1)
Aspect: cellular component
Evidence codes: EXP inferred from experiment; IBA biological aspect of ancestor; IDA direct assay; IEA electronic annotation; ISS sequence or structural similarity; TAS traceable author statement

Genes annotated directly (20):
- ATG12 (autophagy related 12): is active in, IBA | located in, EXP PMID:22342342; ISS; IEA
- ATG13 (autophagy related 13): is active in, IDA PMID:19597335
- ATG14 (autophagy related 14): located in, EXP PMID:18843052; EXP PMID:19050071; IDA PMID:19270696; EXP PMID:22314358; 2 more
- ATG16L1 (autophagy related 16 like 1): is active in, IBA | located in, EXP PMID:23392225; IDA PMID:32960676; IEA
- ATG2A (autophagy related 2A): located in, EXP PMID:30952800; IEA
- ATG2B (autophagy related 2B): located in, EXP PMID:22219374; IEA
- ATG5 (autophagy related 5): is active in, IBA | located in, IDA PMID:32960676; ISS; IEA
- ATG9A (autophagy related 9A): located in, EXP PMID:18936157; EXP PMID:32073997; EXP PMID:33106659; TAS; 1 more
- ATG9B (autophagy related 9B): located in, EXP PMID:18936157; IEA
- RAB1B (RAB1B, member RAS oncogene family): located in, IDA PMID:20545908; IEA
- RAB33B (RAB33B, member RAS oncogene family): located in, IDA PMID:32960676; IEA
- RB1CC1 (RB1 inducible coiled-coil 1): is active in, IBA | located in, ISS; IEA
- STBD1 (starch binding domain 1): located in, EXP PMID:20810658; IEA
- ULK1 (unc-51 like autophagy activating kinase 1): is active in, IBA | located in, IDA PMID:18936157; IDA PMID:22885598; IEA
- ULK2 (unc-51 like autophagy activating kinase 2): is active in, IBA | located in, IDA PMID:18936157; IEA
- ULK3 (unc-51 like kinase 3): is active in, IBA
- WDR45 (WD repeat domain 45): is active in, IBA
- WDR45B (WD repeat domain 45B): is active in, IBA
- WIPI1 (WD repeat domain, phosphoinositide interacting 1): is active in, IBA | located in, IDA PMID:17618624; EXP PMID:28561066; EXP PMID:33499712; IEA
- WIPI2 (WD repeat domain, phosphoinositide interacting 2): is active in, IBA | located in, IDA PMID:20505359; EXP PMID:23916833; EXP PMID:28561066; EXP PMID:28890335; 2 more
